Organism: Xenopus tropicalis
Source: Gene Ontology annotations
Aspect: molecular function
Further genes annotated only to more specific terms: 1949
Evidence codes: IEA electronic annotation

Genes annotated directly (2):
- pck1 (phosphoenolpyruvate carboxykinase 1): enables, IEA
- pck2 (phosphoenolpyruvate carboxykinase 2 (mitochondrial)): enables, IEA

GO term: purine nucleotide binding
Binding to a purine nucleotide, a compound consisting of a purine nucleoside esterified with (ortho)phosphate.
Identifier: GO:0017076
Parent terms: is a nucleotide binding
Child terms with annotated genes: guanyl nucleotide binding (374); adenyl nucleotide binding (1584); purine ribonucleotide binding (1876)
